Organism: Danio rerio
Source: Alliance of Genome Resources disease annotations
Evidence codes: IEA electronic annotation; TAS traceable author statement

Associated genes (76):
- ace (angiotensin I converting enzyme (peptidyl-dipeptidase A) 1): implicated via orthology, IEA based on ACE (Hsa)
- alad (aminolevulinate dehydratase): implicated via orthology, IEA based on Alad (Rno)
- alas2 (5'-aminolevulinate synthase 2): marker via orthology, IEA based on Alas2 (Rno)
- ank1a (ankyrin 1, erythrocytic a): implicated via orthology, IEA based on ANK1 (Hsa)
- ank1b (ankyrin 1, erythrocytic b): implicated via orthology, IEA based on ANK1 (Hsa)
- bfb (complement component bfb): marker via orthology, IEA based on CFB (Hsa)
- birc5a (baculoviral IAP repeat containing 5a): marker via orthology, IEA based on BIRC5 (Hsa)
- birc5b (baculoviral IAP repeat containing 5b): marker via orthology, IEA based on BIRC5 (Hsa)
- bmp6 (bone morphogenetic protein 6): marker via orthology, IEA based on Bmp6 (Rno)
- c3a.1 (complement C3a, tandem duplicate 1): marker via orthology, IEA based on C3 (Hsa)
- c3a.2 (complement C3a, tandem duplicate 2): marker via orthology, IEA based on C3 (Hsa)
- c3a.3 (complement C3a, tandem duplicate 3): marker via orthology, IEA based on C3 (Hsa)
- c3a.4 (complement C3a, tandem duplicate 4): marker via orthology, IEA based on C3 (Hsa)
- c3a.6 (complement C3a, tandem duplicate 6): marker via orthology, IEA based on C3 (Hsa)
- c3b.1 (complement C3b, tandem duplicate 1): marker via orthology, IEA based on C3 (Hsa)
- c3b.2 (complement C3b, tandem duplicate 2): marker via orthology, IEA based on C3 (Hsa)
- cfb (complement factor B): marker via orthology, IEA based on CFB (Hsa)
- cfbl (complement factor b, like): marker via orthology, IEA based on CFB (Hsa)
- ephx1 (epoxide hydrolase 1, microsomal (xenobiotic)): implicated via orthology, IEA based on EPHX1 (Hsa)
- ephx5 (epoxide hydrolase 5): implicated via orthology, IEA based on EPHX1 (Hsa)
- epoa (erythropoietin a): marker via orthology, IEA based on EPO (Hsa)
- epob (erythropoietin b): marker via orthology, IEA based on EPO (Hsa)
- epor (erythropoietin receptor): implicated via orthology, IEA based on EPOR (Hsa)
- ercc1 (ERCC excision repair 1, endonuclease non-catalytic subunit): implicated via orthology, IEA based on ERCC1 (Hsa)
- g6pd (glucose-6-phosphate dehydrogenase): implicated via orthology, IEA based on G6PD (Hsa)
- gh1 (growth hormone 1): implicated via orthology, IEA based on GH1 (Hsa)
- gpx1a (glutathione peroxidase 1a): implicated via orthology, IEA based on GPX1 (Hsa), Gpx1 (Rno)
- gpx1b (glutathione peroxidase 1b): implicated via orthology, IEA based on GPX1 (Hsa), Gpx1 (Rno)
- gstm.1 (glutathione S-transferase mu, tandem duplicate 1): implicated via orthology, IEA based on GSTM1 (Hsa)
- gstm.2 (glutathione S-transferase mu tandem duplicate 2): implicated via orthology, IEA based on GSTM1 (Hsa)
- gstt1a (glutathione S-transferase theta 1a): marker via orthology, IEA based on GSTT1 (Hsa) | implicated via orthology, IEA based on GSTT1 (Hsa)
- gstt1b (glutathione S-transferase theta 1b): implicated via orthology, IEA based on GSTT1 (Hsa) | marker via orthology, IEA based on GSTT1 (Hsa)
- hamp (hepcidin antimicrobial peptide): implicated via orthology, IEA based on Hamp (Rno) | marker via orthology, IEA based on HAMP (Hsa), Hamp (Rno)
- hbba2 (hemoglobin, beta adult 2): marker via orthology, IEA based on Hbb-b1 (Rno)
- hk1 (hexokinase 1): implicated via orthology, IEA based on HK1 (Hsa)
- il10 (interleukin 10): marker via orthology, IEA based on IL10 (Hsa)
- il1b (interleukin 1, beta): marker via orthology, IEA based on IL1B (Hsa)
- itpa (inosine triphosphatase (nucleoside triphosphate pyrophosphatase)): implicated via orthology, IEA based on ITPA (Hsa)
- mhc1uba (major histocompatibility complex class I UBA): implicated via orthology, IEA based on HFE (Hsa)
- mhc1uma (major histocompatibility complex class I UMA): implicated via orthology, IEA based on HFE (Hsa)
- mhc1zba (major histocompatibility complex class I ZBA): implicated via orthology, IEA based on HFE (Hsa)
- mhc1zca (major histocompatibility complex class I ZCA): implicated via orthology, IEA based on HFE (Hsa)
- mhc1zda (major histocompatibility complex class I ZDA): implicated via orthology, IEA based on HFE (Hsa)
- mhc1zea (major histocompatibility complex class I ZEA): implicated via orthology, IEA based on HFE (Hsa)
- mhc1zfa (major histocompatibility complex class I ZFA): implicated via orthology, IEA based on HFE (Hsa)
- mhc1zja (major histocompatibility complex class I ZJA): implicated via orthology, IEA based on HFE (Hsa)
- mthfr (methylenetetrahydrofolate reductase (NAD(P)H)): implicated via orthology, IEA based on MTHFR (Hsa)
- pon1 (paraoxonase 1): implicated via orthology, IEA based on PON1 (Hsa) | marker via orthology, IEA based on PON1 (Hsa)
- rps14 (ribosomal protein S14): implicated, TAS (zf3737) PMID:34432872
- slc11a2 (solute carrier family 11 member 2): implicated via orthology, IEA based on SLC11A2 (Hsa)
- slc4a10a (solute carrier family 4 member 10a): implicated via orthology, IEA based on BOR1 (Sce)
- slc4a10b (solute carrier family 4 member 10b): implicated via orthology, IEA based on BOR1 (Sce)
- slc4a11 (solute carrier family 4 member 11): implicated via orthology, IEA based on BOR1 (Sce)
- slc4a1a (solute carrier family 4 member 1a (Diego blood group)): implicated via orthology, IEA based on SLC4A1 (Hsa); IEA based on BOR1 (Sce)
- slc4a1b (solute carrier family 4 member 1b (Diego blood group)): implicated via orthology, IEA based on BOR1 (Sce); IEA based on SLC4A1 (Hsa)
- slc4a2a (solute carrier family 4 member 2a): implicated via orthology, IEA based on BOR1 (Sce)
- slc4a2b (solute carrier family 4 member 2b): implicated via orthology, IEA based on BOR1 (Sce)
- slc4a3 (solute carrier family 4 member 3): implicated via orthology, IEA based on BOR1 (Sce)
- slc4a4a (solute carrier family 4 member 4a): implicated via orthology, IEA based on BOR1 (Sce)
- slc4a4b (solute carrier family 4 member 4b): implicated via orthology, IEA based on BOR1 (Sce)
- slc4a5a (solute carrier family 4 member 5a): implicated via orthology, IEA based on BOR1 (Sce)
- slc4a5b (solute carrier family 4 member 5b): implicated via orthology, IEA based on BOR1 (Sce)
- slc4a7 (solute carrier family 4 member 7): implicated via orthology, IEA based on BOR1 (Sce)
- smtla (somatolactin alpha): implicated via orthology, IEA based on GH1 (Hsa)
- smtlb (somatolactin beta): implicated via orthology, IEA based on GH1 (Hsa)
- tcn2 (transcobalamin II): marker via orthology, IEA based on TCN2 (Hsa)
- tert (telomerase reverse transcriptase): marker via orthology, IEA based on TERT (Hsa)
- tet2 (tet methylcytosine dioxygenase 2): marker via orthology, IEA based on TET2 (Hsa)
- tfa (transferrin-a): implicated via orthology, IEA based on TF (Hsa)
- tlr9 (toll-like receptor 9): implicated via orthology, IEA based on TLR9 (Hsa)
- tnfa (tumor necrosis factor a (TNF superfamily, member 2)): marker via orthology, IEA based on TNF (Hsa)
- tnfb (tumor necrosis factor b (TNF superfamily, member 2)): marker via orthology, IEA based on TNF (Hsa)
- tnfrsf1a (tumor necrosis factor receptor superfamily, member 1a): marker via orthology, IEA based on TNFRSF1A (Hsa)
- vcam1a (vascular cell adhesion molecule 1a): marker via orthology, IEA based on VCAM1 (Hsa)
- vcam1b (vascular cell adhesion molecule 1b): marker via orthology, IEA based on VCAM1 (Hsa)
- ybx1 (Y box binding protein 1): marker via orthology, IEA based on YBX1 (Hsa)

Further genes annotated to more specific terms (264):
rasa3, ba1l, zgc:194981, insb, piga, cd28, racgap1, rad51, ube2t, sec23b, hp, hbbe1.3, itga2.2, hbaa1, tsr2, appb, kcnn4, rhag, sec23a, rpsa, il1rl1, gata2b, rps26l, kat5b, mxc,
rpl27, gss, mxa, dhx58, dnm2a, igfbp3, kat5a, fance, ephb4b, pgk1, rps7, atrx, col1a1b, ak1, anapc2, sptb, hmbsa, piezo1, rpl18, ahcy, rps19, atp11c, dhfr, gpia, mhc2daa,
cd59b, slx1b, slc40a1, hbl4, hbbe1.2, hmox1a, apoea, nppb, si:zfos-411a11.2, gch1, palb2, add2, si:busm1-194e12.8, fas, rps17, rad51c, mthfd1b, pus1, cdin1, yars2, cttn, ephb4a, heatr3, hbs1l, bcl11ab,
hbaa2, prf1.6, rps27.1, mhc2dga, cxcr4b, rps26, cfh, fancb, crp6, apcs, hbl1, rpl35a, cyb5r3, gclc, rps10, si:dkey-11f4.7, hspa9, prf1.2, cfi, kita, lbr, cdan1, tpi1a, man2a1, kitb,
fanci, gfi1b, dnm3b, nudt15, f3b, epb41a, cd36, hbba1, fancl, ppp1r15a, rps15a, diaph3, im:7151449, hscb, f2, mxg, cyb5a, prf1.9, brca2, cfhl5, ren, trnt1, ccl38.1, hbae1.1, rps27.2,
c5, il6, faap100, ifng1r, crp3, apoba, gpib, dkc1, lars2, tgfb1b, rps29, ammecr1, klf1, rps20, prf1.7, il1fma, slc25a38b, slc19a3b, mhc2dgb, vegfaa, gsr, ercc4, fancm, lpin2, rpl5a,
hmox1b, xrcc2, igf1, mtrr, mdfic, prf1.5, ly97.2, usp1, mhc2d8.45b1, ifih1, atp7a, ins, mb, nbn, pklr, tgfb1a, apobb.1, apoeb, brip1, rps24, vegfab, cfhl1, ccl38.6, cfhl2, pigt,
rpl26, gch2, rpl35, rpl5b, gata1a, rpl8, appa, rps28, gata1b, amn, hbbe2, calr3a, sbds, fanca, cxcr4a, zgc:123107, cd59a, zgc:153031, rfwd3, crp4, pecam1a, tfr1a, flvcr1, apobb.2, itga2.3,
prf1.3, fancc, fancd2, rigi, cyp2y3, fan1, calr, slc19a1, fancf, col1a1a, zgc:114188, hbba1.2, c1qa, thbd, pgfa, fancg, adamts13, pla2g7, gbgt1l9, ifng1, rpl15, hbbe3, hmbsb, rpl11, rhd,
cd40lg, pecam1b, prf1.1, abcb7, tpi1b, mhc2dab, tbxas1, crp7, dnm2b, tfr1b, slx4, kif23, hbl2, pgfb, gbgt1l1, mhc2dbb, mbl2, gata2a, epb41b, hbae4, slc19a2, c1galt1c1, mad2l2, slc46a1, cd86,
mhc2dcb, nt5c3a, f3a, thpo, cyb5r1, mthfd1a, cyb5r2, glrx5, dnase2, bcl11aa, ccl35.2, hbbe1.1, slc25a38a, plat

Disease: anemia
A hematopoietic system disease that is characterized by a decrease in the normal number of red blood cells.
Identifier: DOID:2355
Synonyms: anaemia; anemias
Parent terms: is a hematopoietic system disease
Child terms with annotated genes: autosomal dominant tubulointerstitial kidney disease 4 (1); X-linked dyserythropoietic anemia (2); microcytic anemia (104); hypochromic anemia (40); pancytopenia (5); folic acid deficiency anemia (4); macrocytic anemia (15); normocytic anemia (282); pyridoxine deficiency anemia (1); Refractory Anemia (14)
